Organism: Homo sapiens
Source: RegNetwork

Targets (8):
TERT, MEIS1, GMNN, KRT10, VIM, CDH1, TGM1, IVL

Regulator: HOXA7 (homeobox A7)
